GO term: ribosylnicotinamide kinase activity
Species: Sus scrofa
Database: Gene Ontology annotations
Description: Catalysis of the reaction: beta-nicotinamide D-riboside + ATP = beta-nicotinamide D-ribonucleotide + ADP + H+.
Identifier: GO:0050262
Synonyms: nicotinamide riboside kinase activity
Parent terms: is a kinase activity; is a phosphotransferase activity, alcohol group as acceptor
Aspect: molecular function
Evidence codes: IBA biological aspect of ancestor; IEA electronic annotation

Genes annotated directly (3):
- NMRK1 (nicotinamide riboside kinase 1): enables, IEA; IBA
- UPRT (uracil phosphoribosyltransferase homolog): enables, IBA
- NMRK2 (nicotinamide riboside kinase 2): enables, IEA; IBA
